Organism: Mus musculus
Source: miEAA, miRWalk GO mature

microRNAs (19):
- mmu-miR-340-5p
- mmu-miR-34b-5p
- mmu-miR-15a-5p
- mmu-miR-132-3p
- mmu-miR-30e-5p
- mmu-miR-223-3p
- mmu-miR-190a-5p
- mmu-miR-181a-5p
- mmu-miR-7b-5p
- mmu-miR-297a-5p
- mmu-miR-124-3p
- mmu-miR-425-5p
- mmu-miR-9-5p
- mmu-mir-132
- mmu-miR-24-3p
- mmu-miR-362-5p
- mmu-miR-149-5p
- mmu-miR-136-5p
- mmu-miR-324-3p

microRNA set: GO0007585 respiratory gaseous exchange
